asn
Homo sapiens, Harmonizome dataset GeneRIF Biological Term Annotations

Set type: biological term
Association: gene-biological term associations from literature-supported statements describing functions of genes
Measurement: association by literature curation

Genes (30):
- ABCG1 (ATP binding cassette subfamily G member 1)
- APOB (apolipoprotein B)
- APP (amyloid beta precursor protein)
- AURKA (aurora kinase A)
- AURKB (aurora kinase B)
- CD209 (CD209 molecule)
- CD82 (CD82 molecule)
- CLTC (clathrin heavy chain)
- COMMD1 (copper metabolism domain containing 1)
- CRYAA (crystallin alpha A)
- DHFR (dihydrofolate reductase)
- DPYD (dihydropyrimidine dehydrogenase)
- EDN1 (endothelin 1)
- ELANE (elastase, neutrophil expressed)
- ERCC2 (ERCC excision repair 2, TFIIH core complex helicase subunit)
- FSHR (follicle stimulating hormone receptor)
- G6PD (glucose-6-phosphate dehydrogenase)
- HBA1 (hemoglobin subunit alpha 1)
- HIF1AN (hypoxia inducible factor 1 subunit alpha inhibitor)
- ISG15 (ISG15 ubiquitin like modifier)
- ITGA2B (integrin subunit alpha 2b)
- ITGB3 (integrin subunit beta 3)
- NGLY1 (N-glycanase 1)
- OPRM1 (opioid receptor mu 1)
- PRKN (parkin RBR E3 ubiquitin protein ligase)
- SERPINC1 (serpin family C member 1)
- SHBG (sex hormone binding globulin)
- SNCA (synuclein alpha)
- TP53 (tumor protein p53)
- TSHR (thyroid stimulating hormone receptor)
